PMC10061293-MOL2-17-598-s001.docx-1-GATA3 GATA3
Homo sapiens, Enrichr library Rummagene transcription factors

Study: PMC10061293
Set type: gene sets mined from supplementary tables of open-access papers
Resource: https://rummagene.com/

Genes (18):
KDM6A, IDH1, KMT2A, NF1, GPHN, KMT2C, KMT2D, NCOR1, GPC3, GNAS, MAP3K1, KRAS, LRP1B, GRIN2A, HRAS, MET, KEAP1, NCOR2
